rRNA (adenine-N6-)-methyltransferase activity (GO:0008988)
Mus musculus, miEAA, GO Annotations indirect mature

microRNAs (4):
- mmu-miR-136-5p
- mmu-miR-149-5p
- mmu-miR-190a-5p
- mmu-miR-297a-5p
